Organism: Homo sapiens
Source: miEAA, GO Annotations indirect mature

microRNAs (289):
hsa-miR-1-3p, hsa-miR-106a-5p, hsa-miR-106b-5p, hsa-miR-1185-5p, hsa-miR-1207-5p, hsa-miR-122-5p, hsa-miR-1226-3p, hsa-miR-1228-5p, hsa-miR-122b-5p, hsa-miR-124-3p, hsa-miR-1252-3p, hsa-miR-1258, hsa-miR-1265, hsa-miR-1273h-3p, hsa-miR-1273h-5p, hsa-miR-128-3p, hsa-miR-1286, hsa-miR-1294, hsa-miR-130a-3p, hsa-miR-130b-3p, hsa-miR-1321, hsa-miR-1324, hsa-miR-141-3p, hsa-miR-142-3p, hsa-miR-146a-5p,
hsa-miR-147a, hsa-miR-148a-5p, hsa-miR-149-3p, hsa-miR-15b-5p, hsa-miR-17-5p, hsa-miR-1827, hsa-miR-18a-5p, hsa-miR-18b-5p, hsa-miR-197-3p, hsa-miR-19a-3p, hsa-miR-19b-3p, hsa-miR-200a-3p, hsa-miR-200b-3p, hsa-miR-200c-3p, hsa-miR-202-5p, hsa-miR-20a-5p, hsa-miR-20b-5p, hsa-miR-2115-5p, hsa-miR-2117, hsa-miR-216a-3p, hsa-miR-218-5p, hsa-miR-221-5p, hsa-miR-223-5p, hsa-miR-2392, hsa-miR-2467-3p,
hsa-miR-25-3p, hsa-miR-26b-5p, hsa-miR-27a-3p, hsa-miR-27b-3p, hsa-miR-297, hsa-miR-298, hsa-miR-301a-3p, hsa-miR-301b-3p, hsa-miR-302a-3p, hsa-miR-302b-3p, hsa-miR-302c-3p, hsa-miR-302d-3p, hsa-miR-302e, hsa-miR-30a-5p, hsa-miR-30b-3p, hsa-miR-30b-5p, hsa-miR-30c-5p, hsa-miR-30d-5p, hsa-miR-30e-5p, hsa-miR-3120-5p, hsa-miR-3127-3p, hsa-miR-3166, hsa-miR-3176, hsa-miR-3183, hsa-miR-3198,
hsa-miR-32-5p, hsa-miR-335-5p, hsa-miR-342-3p, hsa-miR-34b-3p, hsa-miR-3605-5p, hsa-miR-3606-3p, hsa-miR-3609, hsa-miR-3611, hsa-miR-3614-5p, hsa-miR-363-3p, hsa-miR-3646, hsa-miR-3650, hsa-miR-3652, hsa-miR-3664-3p, hsa-miR-3664-5p, hsa-miR-3666, hsa-miR-367-3p, hsa-miR-3674, hsa-miR-3678-3p, hsa-miR-3679-5p, hsa-miR-3681-3p, hsa-miR-3689a-3p, hsa-miR-3689b-3p, hsa-miR-3689c, hsa-miR-369-3p,
hsa-miR-3714, hsa-miR-372-3p, hsa-miR-373-3p, hsa-miR-374a-5p, hsa-miR-374b-5p, hsa-miR-375-3p, hsa-miR-381-5p, hsa-miR-3910, hsa-miR-3911, hsa-miR-3922-3p, hsa-miR-3929, hsa-miR-3934-5p, hsa-miR-4254, hsa-miR-4272, hsa-miR-4279, hsa-miR-4280, hsa-miR-4282, hsa-miR-429, hsa-miR-4295, hsa-miR-4309, hsa-miR-431-5p, hsa-miR-4316, hsa-miR-432-5p, hsa-miR-4325, hsa-miR-4430,
hsa-miR-4433a-3p, hsa-miR-4446-3p, hsa-miR-4453, hsa-miR-4478, hsa-miR-449b-3p, hsa-miR-4505, hsa-miR-4510, hsa-miR-4522, hsa-miR-4524b-3p, hsa-miR-4538, hsa-miR-454-3p, hsa-miR-4635, hsa-miR-4638-5p, hsa-miR-4649-3p, hsa-miR-4649-5p, hsa-miR-4652-3p, hsa-miR-4654, hsa-miR-4656, hsa-miR-4662a-5p, hsa-miR-4670-3p, hsa-miR-4695-5p, hsa-miR-4698, hsa-miR-4700-3p, hsa-miR-4709-3p, hsa-miR-4722-5p,
hsa-miR-4723-3p, hsa-miR-4728-5p, hsa-miR-4735-3p, hsa-miR-4736, hsa-miR-4737, hsa-miR-4739, hsa-miR-4743-3p, hsa-miR-4756-5p, hsa-miR-4757-5p, hsa-miR-4762-5p, hsa-miR-4763-3p, hsa-miR-4768-3p, hsa-miR-4768-5p, hsa-miR-4769-3p, hsa-miR-4769-5p, hsa-miR-4771, hsa-miR-4794, hsa-miR-4796-3p, hsa-miR-4796-5p, hsa-miR-484, hsa-miR-485-5p, hsa-miR-486-3p, hsa-miR-495-5p, hsa-miR-5000-5p, hsa-miR-503-3p,
hsa-miR-504-3p, hsa-miR-506-3p, hsa-miR-506-5p, hsa-miR-510-5p, hsa-miR-511-3p, hsa-miR-511-5p, hsa-miR-513a-3p, hsa-miR-513a-5p, hsa-miR-513c-3p, hsa-miR-516a-3p, hsa-miR-516b-3p, hsa-miR-518a-5p, hsa-miR-5196-3p, hsa-miR-519a-3p, hsa-miR-519b-3p, hsa-miR-519c-3p, hsa-miR-519d-3p, hsa-miR-520a-3p, hsa-miR-520b-3p, hsa-miR-520c-3p, hsa-miR-520d-3p, hsa-miR-520e-3p, hsa-miR-526b-3p, hsa-miR-527, hsa-miR-548ah-5p,
hsa-miR-548av-3p, hsa-miR-548g-3p, hsa-miR-552-3p, hsa-miR-5580-5p, hsa-miR-5586-5p, hsa-miR-5589-3p, hsa-miR-561-5p, hsa-miR-567, hsa-miR-5680, hsa-miR-5690, hsa-miR-5692a, hsa-miR-5692b, hsa-miR-5692c, hsa-miR-574-5p, hsa-miR-5787, hsa-miR-603, hsa-miR-6127, hsa-miR-6129, hsa-miR-6130, hsa-miR-6132, hsa-miR-6133, hsa-miR-625-5p, hsa-miR-629-3p, hsa-miR-630, hsa-miR-635,
hsa-miR-636, hsa-miR-644a, hsa-miR-6500-3p, hsa-miR-6508-5p, hsa-miR-651-3p, hsa-miR-651-5p, hsa-miR-6510-3p, hsa-miR-655-5p, hsa-miR-664a-5p, hsa-miR-665, hsa-miR-6720-3p, hsa-miR-6721-5p, hsa-miR-6729-5p, hsa-miR-6730-5p, hsa-miR-6741-3p, hsa-miR-6744-3p, hsa-miR-6748-5p, hsa-miR-6756-3p, hsa-miR-6759-5p, hsa-miR-6769b-3p, hsa-miR-6771-3p, hsa-miR-6774-5p, hsa-miR-6779-5p, hsa-miR-6780a-5p, hsa-miR-6784-5p,
hsa-miR-6785-5p, hsa-miR-6793-5p, hsa-miR-6799-5p, hsa-miR-6808-5p, hsa-miR-6817-3p, hsa-miR-6832-3p, hsa-miR-6833-3p, hsa-miR-6836-5p, hsa-miR-6842-3p, hsa-miR-6867-5p, hsa-miR-6871-5p, hsa-miR-6873-3p, hsa-miR-6878-3p, hsa-miR-6883-5p, hsa-miR-6884-5p, hsa-miR-6888-3p, hsa-miR-6893-5p, hsa-miR-6894-5p, hsa-miR-7106-5p, hsa-miR-7110-3p, hsa-miR-7111-3p, hsa-miR-7150, hsa-miR-7158-5p, hsa-miR-7160-5p, hsa-miR-7162-5p,
hsa-miR-7977, hsa-miR-8063, hsa-miR-8067, hsa-miR-8073, hsa-miR-8078, hsa-miR-8485, hsa-miR-873-5p, hsa-miR-877-5p, hsa-miR-889-5p, hsa-miR-892c-5p, hsa-miR-92a-3p, hsa-miR-92b-3p, hsa-miR-93-5p, hsa-miR-940

microRNA set: response to interferon-alpha (GO:0035455)
